# positive regulation of heterotypic cell-cell adhesion (GO:0034116)

Organism: Homo sapiens
Source: miEAA, GO Annotations indirect mature

microRNAs (177):
hsa-let-7b-5p, hsa-let-7c-5p, hsa-miR-1-3p, hsa-miR-106a-5p, hsa-miR-10a-5p, hsa-miR-1228-5p, hsa-miR-124-3p, hsa-miR-125b-5p, hsa-miR-1279, hsa-miR-128-3p, hsa-miR-1287-5p, hsa-miR-1304-3p, hsa-miR-1304-5p, hsa-miR-130a-3p, hsa-miR-130b-5p, hsa-miR-1321, hsa-miR-1343-5p, hsa-miR-137-3p, hsa-miR-139-3p, hsa-miR-143-3p, hsa-miR-144-3p, hsa-miR-145-5p, hsa-miR-149-3p, hsa-miR-15b-5p, hsa-miR-16-5p,
hsa-miR-17-5p, hsa-miR-182-5p, hsa-miR-187-3p, hsa-miR-188-5p, hsa-miR-192-3p, hsa-miR-193b-5p, hsa-miR-194-5p, hsa-miR-195-5p, hsa-miR-197-3p, hsa-miR-197-5p, hsa-miR-199a-3p, hsa-miR-199a-5p, hsa-miR-19a-3p, hsa-miR-203a-3p, hsa-miR-204-5p, hsa-miR-21-5p, hsa-miR-211-5p, hsa-miR-214-3p, hsa-miR-216a-5p, hsa-miR-218-5p, hsa-miR-22-3p, hsa-miR-24-3p, hsa-miR-26b-5p, hsa-miR-29a-3p, hsa-miR-29b-3p,
hsa-miR-29c-3p, hsa-miR-302b-5p, hsa-miR-302d-5p, hsa-miR-30a-5p, hsa-miR-3121-5p, hsa-miR-3127-3p, hsa-miR-3132, hsa-miR-3135b, hsa-miR-3155a, hsa-miR-3155b, hsa-miR-3170, hsa-miR-3175, hsa-miR-320a-3p, hsa-miR-326, hsa-miR-328-3p, hsa-miR-328-5p, hsa-miR-330-3p, hsa-miR-330-5p, hsa-miR-335-5p, hsa-miR-33b-3p, hsa-miR-342-3p, hsa-miR-34a-5p, hsa-miR-3529-5p, hsa-miR-3667-3p, hsa-miR-3672,
hsa-miR-3692-5p, hsa-miR-373-3p, hsa-miR-379-5p, hsa-miR-409-3p, hsa-miR-423-5p, hsa-miR-4269, hsa-miR-4270, hsa-miR-4284, hsa-miR-4287, hsa-miR-4441, hsa-miR-4514, hsa-miR-452-5p, hsa-miR-4524b-3p, hsa-miR-4640-3p, hsa-miR-4642, hsa-miR-4645-5p, hsa-miR-4649-5p, hsa-miR-4667-5p, hsa-miR-4673, hsa-miR-4685-3p, hsa-miR-4692, hsa-miR-4700-5p, hsa-miR-4706, hsa-miR-4728-5p, hsa-miR-4739,
hsa-miR-4753-3p, hsa-miR-4755-3p, hsa-miR-4756-5p, hsa-miR-4772-3p, hsa-miR-4776-3p, hsa-miR-4780, hsa-miR-4781-5p, hsa-miR-4786-5p, hsa-miR-4793-5p, hsa-miR-4802-3p, hsa-miR-484, hsa-miR-485-5p, hsa-miR-486-3p, hsa-miR-5008-5p, hsa-miR-503-3p, hsa-miR-506-3p, hsa-miR-515-3p, hsa-miR-5196-3p, hsa-miR-519d-3p, hsa-miR-519e-3p, hsa-miR-520a-3p, hsa-miR-520c-3p, hsa-miR-542-3p, hsa-miR-552-5p, hsa-miR-5587-5p,
hsa-miR-5696, hsa-miR-579-3p, hsa-miR-608, hsa-miR-6089, hsa-miR-623, hsa-miR-637, hsa-miR-664b-3p, hsa-miR-6715b-5p, hsa-miR-6716-5p, hsa-miR-6721-5p, hsa-miR-6729-5p, hsa-miR-6731-5p, hsa-miR-6734-3p, hsa-miR-6754-5p, hsa-miR-6755-5p, hsa-miR-6756-3p, hsa-miR-6765-5p, hsa-miR-6778-3p, hsa-miR-6780b-3p, hsa-miR-6785-5p, hsa-miR-6791-3p, hsa-miR-6801-5p, hsa-miR-6808-5p, hsa-miR-6809-5p, hsa-miR-6825-5p,
hsa-miR-6826-3p, hsa-miR-6829-3p, hsa-miR-6832-3p, hsa-miR-6832-5p, hsa-miR-6836-3p, hsa-miR-6855-5p, hsa-miR-6864-3p, hsa-miR-6866-3p, hsa-miR-6883-5p, hsa-miR-6890-3p, hsa-miR-6890-5p, hsa-miR-6893-5p, hsa-miR-708-5p, hsa-miR-7106-5p, hsa-miR-7155-5p, hsa-miR-744-5p, hsa-miR-765, hsa-miR-766-5p, hsa-miR-769-5p, hsa-miR-8085, hsa-miR-8089, hsa-miR-877-3p, hsa-miR-887-3p, hsa-miR-939-5p, hsa-miR-940,
hsa-miR-942-3p, hsa-miR-98-5p
